Natural killer cell, Kidney, Recurrent renal cell carcinoma
Homo sapiens, CellMarker 2.0

Cell Ontology: CL:0000623
Papers: Single-cell transcriptomics reveals a low CD27 T cell infiltrating state mediated by fibroblasts in recurrent renal cell carcinoma +. Journal for immunotherapy of cancer 2022 (PMID 35121646)
Tissue: Kidney
Condition: Recurrent renal cell carcinoma

Marker genes (2):
- GNLY (granulysin): experiment (PMID 35121646)
- NKG7 (natural killer cell granule protein 7): experiment (PMID 35121646)
